Organism: Mus musculus
Source: Alliance of Genome Resources curated wild-type expression
Aspect: anatomical structure

Genes expressed here (17):
- Sgpl1 (sphingosine phosphate lyase 1): (TS26, immunohistochemistry) PMID:23041657; (TS23, immunohistochemistry) PMID:23041657
- Pecam1 (platelet/endothelial cell adhesion molecule 1): (TS23, immunohistochemistry) PMID:23020941; (TS15, immunohistochemistry) PMID:11533492; 2 more
- Eng (endoglin): (TS15, immunohistochemistry) PMID:22271899
- Stab1 (stabilin 1): (TS22, RNA in situ) PMID:15907457
- Cdh5 (cadherin 5): (TS15, immunohistochemistry) PMID:22271899; (TS16, immunohistochemistry) PMID:31996681
- Tek (TEK receptor tyrosine kinase): (TS15, RNA in situ) PMID:9683559
- Emcn (endomucin): (TS17, immunohistochemistry) PMID:20122914
- Rogdi (rogdi homolog): (TS20, RNA in situ) PMID:38172607
- Notch1 (notch 1): (TS19, immunohistochemistry) PMID:17685488
- Piezo1 (piezo-type mechanosensitive ion channel component 1): (TS17, knock-in reporter) PMID:24958852; (TS15, knock-in reporter) PMID:24958852
- Cd44 (CD44 antigen): (TS16, immunohistochemistry) PMID:31996681
- Nid1 (nidogen 1): (TS28, immunohistochemistry) PMID:12243745
- Runx1 (runt related transcription factor 1): (TS19, RNA in situ) PMID:20206228
- Kdr (kinase insert domain protein receptor): (TS28, knock-in reporter) PMID:12640619
- Nid2 (nidogen 2): (TS28, immunohistochemistry) PMID:12243745; (TS22, RNA in situ) PMID:12243745
- Prox1 (prospero homeobox 1): (TS20, knock-in reporter) PMID:10499794; (TS19, immunohistochemistry) PMID:26319580; 3 more
- Mecom (MDS1 and EVI1 complex locus): (TS15, knock-in reporter) PMID:34407416

Further genes annotated to more specific terms (171):
Aqp1, Lyve1, Pdzrn3, Reep3, Kcne3, Plcg2, Egfl7, Hlx, Efnb2, Gpx1, Ccn2, Wnt9b, F8, Thbs2, Hyal2, Abcb1a, Erap1, Sdc1, Tmsb4x, Spn, Itga1, Dchs1, Fzd6, Slc2a3, Nr2f2,
Vwf, Ccm2l, Mdk, Dab2, Lin28a, Mmab, Ca2, Angpt2, Shroom2, Pdgfrb, Ppfia1, Plvap, Ptn, Nfatc1, Cd2ap, Anxa6, Arid3b, Ets1, Mir126a, Sox9, Mmaa, Snai2, Tbx1, Pkd1, Homer1,
Erg, Pdgfb, Rasip1, Acvrl1, Tie1, Mmp17, Nnat, Matr3, Fzd2, Mxd4, Ep300, Gata2, Osmr, Ctnnb1, Fam124b, Itgb5, Mmrn2, Wnt4, Itga4, Ltbp1, Crabp2, Bsg, Ace2, Aff1, Gja4,
Dab2ip, Vcan, Abhd2, Gabbr1, Anxa4, Vcam1, Vtn, Itgb4, Lgr4, Msx1, Gja5, Wfdc1, Smarca4, Ccn5, Notch4, Nell1, Flt4, Pdlim7, Itga6, Pdpn, Epc1, Lpar4, Sox17, Hspg2, Pbx1,
Plcg1, Gjc1, Unc5b, Hoxa5, Jarid2, Gtf2ird1, Lef1, Grb10, Elf4, Procr, Jag1, Icam1, Ceacam1, Itga2, Flna, Fosb, Lipg, Optn, Edn1, Dmd, Anxa2, Fkbpl, Qsox1, Il7, Robo4,
Ptprb, Ehd2, Atoh8, Adgrg1, Tec, Fras1, Dhh, Ctcf, Lamc1, Epas1, Nrp2, Pdgfa, Anxa5, Cdkn2a, Pdgfra, Tab2, Fn1, Flt1, Ifit1, Ednrb, Lpl, Or52e19b, Hey1, S1pr1, Fstl1,
Ahctf1, Plxna1, Cd34, Anxa1, Ctsh, Pde2a, Crip2, Slc2a1, Cav1, Nrp1, Dll4, Crebbp, Ntn4, Has2, Itgb1, Homer2, Homer3, Wnt2, Tal1, Terf2, Bmx

Structure: cardiovascular system endothelium
Identifier: EMAPA:35201
Parent terms: part of cardiovascular system
Child terms with annotated genes: blood vessel endothelium (150); lymphatic vessel endothelium (14); heart endothelium (29); outflow tract endothelium (21)
